RHOBTB1 (Homo sapiens): relations recorded in MSigDB transcription factor motif sets

RHOBTB1 has its expression controlled by ATP12A; E4F1; ETS2; FOXL1; HNF4A; LEF1; MEF2A; MEIS1; MYOD1; PAX8; PDX1; POU2F1; POU6F1; SOX5; SOX9; SRY; TAL1; TBP; TCF3; TP53.